Stage I neutrophil, Bone marrow
Mus musculus, CellMarker 2.0

Cell Ontology: CL:0000775
Papers: Single-cell characterization of haematopoietic progenitors and their trajectories in homeostasis and perturbed haematopoiesis. Nature cell biology 2018 (PMID 29915358)
Tissue: Bone marrow
Condition: normal

Marker genes (190):
- 1810055G02Rik: single-cell sequencing (PMID 29915358)
- 44809: single-cell sequencing (PMID 29915358)
- 6430548M08Rik: single-cell sequencing (PMID 29915358)
- AB124611: single-cell sequencing (PMID 29915358)
- Abca13 (ATP-binding cassette, sub-family A member 13): single-cell sequencing (PMID 29915358)
- Abhd5: single-cell sequencing (PMID 29915358)
- Acsl1 (acyl-CoA synthetase long-chain family member 1): single-cell sequencing (PMID 29915358)
- Actn1: single-cell sequencing (PMID 29915358)
- Adpgk: single-cell sequencing (PMID 29915358)
- Agap1: single-cell sequencing (PMID 29915358)
- AK028782: single-cell sequencing (PMID 29915358)
- AK036462: single-cell sequencing (PMID 29915358)
- AK045519: single-cell sequencing (PMID 29915358)
- AK153212: single-cell sequencing (PMID 29915358)
- Aldh3b1: single-cell sequencing (PMID 29915358)
- Alox5: single-cell sequencing (PMID 29915358)
- Ampd3: single-cell sequencing (PMID 29915358)
- Anxa1: single-cell sequencing (PMID 29915358)
- Apobr: reported as Apob48r; single-cell sequencing (PMID 29915358)
- Arap3: single-cell sequencing (PMID 29915358)
- Arid3a: single-cell sequencing (PMID 29915358)
- Arrb2: single-cell sequencing (PMID 29915358)
- Bbln: reported as 1110008P14Rik; single-cell sequencing (PMID 29915358)
- BC049730: single-cell sequencing (PMID 29915358)
- BC058988: single-cell sequencing (PMID 29915358)
- C1rl: single-cell sequencing (PMID 29915358)
- C3: single-cell sequencing (PMID 29915358)
- C5ar1: single-cell sequencing (PMID 29915358)
- Camp (cathelicidin antimicrobial peptide): single-cell sequencing (PMID 29915358)
- Card10: single-cell sequencing (PMID 29915358)
- Ccno: single-cell sequencing (PMID 29915358)
- Cd177: single-cell sequencing (PMID 29915358)
- Cd300lf: single-cell sequencing (PMID 29915358)
- Cd9: single-cell sequencing (PMID 29915358)
- Ceacam1: single-cell sequencing (PMID 29915358)
- Ceacam10 (CEA cell adhesion molecule 10): single-cell sequencing (PMID 29915358)
- Cebpe: single-cell sequencing (PMID 29915358)
- Cemip2: reported as Tmem2; single-cell sequencing (PMID 29915358)
- Chac1: single-cell sequencing (PMID 29915358)
- Chi3l1: reported as Chi3l1; single-cell sequencing (PMID 29915358)
- Chil3: reported as Chi3l3; single-cell sequencing (PMID 29915358)
- Chit1: single-cell sequencing (PMID 29915358)
- Cib2: single-cell sequencing (PMID 29915358)
- Ckap4: single-cell sequencing (PMID 29915358)
- Clec4a2: single-cell sequencing (PMID 29915358)
- Clec5a: single-cell sequencing (PMID 29915358)
- Cpeb4 (cytoplasmic polyadenylation element binding protein 4): single-cell sequencing (PMID 29915358)
- Cpne3 (copine III): single-cell sequencing (PMID 29915358)
- Crispld2: single-cell sequencing (PMID 29915358)
- Cxcr2: single-cell sequencing (PMID 29915358)
- Cyba: single-cell sequencing (PMID 29915358)
- Cybb: single-cell sequencing (PMID 29915358)
- Dach1: single-cell sequencing (PMID 29915358)
- Dgat1: single-cell sequencing (PMID 29915358)
- Dgat2: single-cell sequencing (PMID 29915358)
- Dhrs7: single-cell sequencing (PMID 29915358)
- Dock5 (dedicator of cytokinesis 5): single-cell sequencing (PMID 29915358)
- Dstn: single-cell sequencing (PMID 29915358)
- E2f2: single-cell sequencing (PMID 29915358)
- Ets1: single-cell sequencing (PMID 29915358)
- F5: single-cell sequencing (PMID 29915358)
- Fcnb: single-cell sequencing (PMID 29915358)
- Ffar2: single-cell sequencing (PMID 29915358)
- Fgr: single-cell sequencing (PMID 29915358)
- Fhip1b: reported as Fam160a2; single-cell sequencing (PMID 29915358)
- Flot2: single-cell sequencing (PMID 29915358)
- Fmo5: single-cell sequencing (PMID 29915358)
- G0s2: single-cell sequencing (PMID 29915358)
- G6pdx: single-cell sequencing (PMID 29915358)
- Gca: single-cell sequencing (PMID 29915358)
- Gda: single-cell sequencing (PMID 29915358)
- Glipr2: single-cell sequencing (PMID 29915358)
- Golim4: single-cell sequencing (PMID 29915358)
- Gp1bb: single-cell sequencing (PMID 29915358)
- Gpr84: single-cell sequencing (PMID 29915358)
- Gpsm3: single-cell sequencing (PMID 29915358)
- Gsn: single-cell sequencing (PMID 29915358)
- Hck: single-cell sequencing (PMID 29915358)
- Hp: single-cell sequencing (PMID 29915358)
- Hsd11b1: single-cell sequencing (PMID 29915358)
- Id1: single-cell sequencing (PMID 29915358)
- Ifitm6: single-cell sequencing (PMID 29915358)
- Ifnlr1 (interferon lambda receptor 1): reported as Il28ra; single-cell sequencing (PMID 29915358)
- Igf2r (insulin-like growth factor 2 receptor): single-cell sequencing (PMID 29915358)
- Igsf6: single-cell sequencing (PMID 29915358)
- Il1r2: single-cell sequencing (PMID 29915358)
- Itgam: single-cell sequencing (PMID 29915358)
- Itgb2: single-cell sequencing (PMID 29915358)
- Itgb2l: single-cell sequencing (PMID 29915358)
- Jdp2: single-cell sequencing (PMID 29915358)
- Klf5: single-cell sequencing (PMID 29915358)
- Lcn2: single-cell sequencing (PMID 29915358)
- Lilrb4b: reported as Lilr4b; single-cell sequencing (PMID 29915358)
- Lima1: single-cell sequencing (PMID 29915358)
- Lin28a: single-cell sequencing (PMID 29915358)
- Lmo4 (LIM domain only 4): single-cell sequencing (PMID 29915358)
- Lpcat2: single-cell sequencing (PMID 29915358)
- Lrg1: single-cell sequencing (PMID 29915358)
- Lrrk2: single-cell sequencing (PMID 29915358)
- Ltb4r1: single-cell sequencing (PMID 29915358)
- Ltf: single-cell sequencing (PMID 29915358)
- Ly75: single-cell sequencing (PMID 29915358)
- Lypd11 (Ly6/PLAUR domain containing 11): reported as Gm4763; single-cell sequencing (PMID 29915358)
- Lyz1: single-cell sequencing (PMID 29915358)
- Lyz2 (lysozyme 2): single-cell sequencing (PMID 29915358)
- Map3k9: single-cell sequencing (PMID 29915358)
- Mapk13: single-cell sequencing (PMID 29915358)
- Mcemp1: reported as 1810033B17Rik; single-cell sequencing (PMID 29915358)
- Mgll (monoglyceride lipase): single-cell sequencing (PMID 29915358)
- Mgst1: single-cell sequencing (PMID 29915358)
- Mgst2: single-cell sequencing (PMID 29915358)
- Mmp25: single-cell sequencing (PMID 29915358)
- Mmp9: single-cell sequencing (PMID 29915358)
- Mocos: single-cell sequencing (PMID 29915358)
- Mogat2: single-cell sequencing (PMID 29915358)
- Mrgpra2b: single-cell sequencing (PMID 29915358)
- Mxd1: single-cell sequencing (PMID 29915358)
- Ncam1: single-cell sequencing (PMID 29915358)
- Ncf1: single-cell sequencing (PMID 29915358)
- Ncf4: single-cell sequencing (PMID 29915358)
- Ngp: single-cell sequencing (PMID 29915358)
- Nhsl2: single-cell sequencing (PMID 29915358)
- Nudt4: single-cell sequencing (PMID 29915358)
- Olfml2b: single-cell sequencing (PMID 29915358)
- Optn: single-cell sequencing (PMID 29915358)
- Orm1: single-cell sequencing (PMID 29915358)
- Padi4: single-cell sequencing (PMID 29915358)
- Pde2a: single-cell sequencing (PMID 29915358)
- Pfkfb4: single-cell sequencing (PMID 29915358)
- Pglyrp1: single-cell sequencing (PMID 29915358)
- Pi16: single-cell sequencing (PMID 29915358)
- Pilra: single-cell sequencing (PMID 29915358)
- Pilrb1: single-cell sequencing (PMID 29915358)
- Pilrb2: single-cell sequencing (PMID 29915358)
- Pirb: single-cell sequencing (PMID 29915358)
- Plaur: single-cell sequencing (PMID 29915358)
- Plbd1: single-cell sequencing (PMID 29915358)
- Plscr1: single-cell sequencing (PMID 29915358)
- Pram1: single-cell sequencing (PMID 29915358)
- Prdx5: single-cell sequencing (PMID 29915358)
- Prkcb: single-cell sequencing (PMID 29915358)
- Pstpip2: single-cell sequencing (PMID 29915358)
- Ptgir: single-cell sequencing (PMID 29915358)
- Ptgs1: single-cell sequencing (PMID 29915358)
- Pygl: single-cell sequencing (PMID 29915358)
- Rasgrp4: single-cell sequencing (PMID 29915358)
- Retnlg: single-cell sequencing (PMID 29915358)
- Rflnb: reported as Fam101b; single-cell sequencing (PMID 29915358)
- Rhou: single-cell sequencing (PMID 29915358)
- S100a11: single-cell sequencing (PMID 29915358)
- S100a8 (S100 calcium binding protein A8 (calgranulin A)): single-cell sequencing (PMID 29915358)
- S100a9: single-cell sequencing (PMID 29915358)
- Serpinb1a: single-cell sequencing (PMID 29915358)
- Serpinb1c: single-cell sequencing (PMID 29915358)
- Sh3bp5: single-cell sequencing (PMID 29915358)
- Siglece: single-cell sequencing (PMID 29915358)
- Slc22a15 (solute carrier family 22 (organic anion/cation transporter), member 15): single-cell sequencing (PMID 29915358)
- Slc25a24: single-cell sequencing (PMID 29915358)
- Slc40a1: single-cell sequencing (PMID 29915358)
- Slc6a12: single-cell sequencing (PMID 29915358)
- Slco4c1: single-cell sequencing (PMID 29915358)
- Slfn1: single-cell sequencing (PMID 29915358)
- Slfn2: single-cell sequencing (PMID 29915358)
- Slfn4: single-cell sequencing (PMID 29915358)
- Sorl1: single-cell sequencing (PMID 29915358)
- Sqor: reported as Sqrdl; single-cell sequencing (PMID 29915358)
- St3gal5: single-cell sequencing (PMID 29915358)
- Stk39: single-cell sequencing (PMID 29915358)
- Syne1: single-cell sequencing (PMID 29915358)
- Syne2: single-cell sequencing (PMID 29915358)
- Tesc: single-cell sequencing (PMID 29915358)
- Tinagl1: single-cell sequencing (PMID 29915358)
- Tmc8: single-cell sequencing (PMID 29915358)
- Tmem154: single-cell sequencing (PMID 29915358)
- Tmem216: single-cell sequencing (PMID 29915358)
- Tnfsf13b: single-cell sequencing (PMID 29915358)
- Tnnt1 (troponin T1, skeletal, slow): single-cell sequencing (PMID 29915358)
- Trem1: single-cell sequencing (PMID 29915358)
- Trem3: single-cell sequencing (PMID 29915358)
- Treml6: single-cell sequencing (PMID 29915358)
- Trp53inp2 (transformation related protein 53 inducible nuclear protein 2): single-cell sequencing (PMID 29915358)
- Vasp: single-cell sequencing (PMID 29915358)
- Vcl (vinculin): single-cell sequencing (PMID 29915358)
- Vsir (V-set immunoregulatory receptor): reported as 4632428N05Rik; single-cell sequencing (PMID 29915358)
- Wfdc21: reported as 1100001G20Rik; single-cell sequencing (PMID 29915358)
- Wipi1: single-cell sequencing (PMID 29915358)
- Xdh: single-cell sequencing (PMID 29915358)
- Zbtb7b: single-cell sequencing (PMID 29915358)
- Zfp414: single-cell sequencing (PMID 29915358)
- Zmpste24: single-cell sequencing (PMID 29915358)
